# hsa-miR-222

Organism: Homo sapiens
Source: Harmonizome dataset TargetScan Predicted Nonconserved microRNA Targets
Set type: microRNA
Association: target gene-microRNA associations predicted using nonconserved miRNA seed sequences
Measurement: association by computational motif search

Genes (217):
LBR, DNAAF1, FBXO47, ZNG1E, ZNG1F, CEP295, GDF9, NGRN, LRRC19, KIF20A, CYP4X1, ZNG1C, ZNG1B, INPP4B, NDUFA1, C2CD4A, ZNG1A, SPART, DNAJC6, COL6A5, TYMSOS, APOLD1, MYNN, LGI2, ZNF83,
MRAP2, IL17RB, L3MBTL1, CCT5, GALNT3, RAB18, RFX8, SNX4, AQP3, ABCA8, TTI2, ANXA3, CNPY2, HNRNPH3, HSPA8, CLIC2, SLC10A7, ACADM, ZNF93, C6orf118, RORB, TUBA1A, DIRAS3, AGTPBP1, ANKS1B,
FANCD2, MAGEL2, PPHLN1, SPOCK1, LYPLA1, IRGQ, GABRG1, ZNF91, HLA-F, ADAM17, PRSS37, TFG, HNMT, AADAC, ITPRID1, CCDC126, SLC30A6, GJC3, BCL2L14, ZNF595, PGPEP1L, FERMT2, ZNF624, CLGN, PROM2,
CD164, RBP2, ARHGEF38, SLC39A8, SEPTIN14, ANKRD12, TFEC, SHLD2, OSTM1, HOOK1, PAF1, TWNK, ERMN, SOD2, IFIT1B, PRAC1, TSPAN13, RNF41, EVI2A, CFAP300, CFHR5, LOC100506388, FCGR2A, PDE4B, COX15,
ADHFE1, CREBL2, SYCE2, PRDM2, MRPS7, KBTBD8, PYROXD1, C6, HDLBP, KIF14, CFAP95, CAVIN3, CD177, ADAM22, ZNF181, GLMN, ZIM3, SLC46A1, PDS5A, PCDH11X, ITIH5, PCDH11Y, ADD3, SHPRH, LDHAL6B,
PDCD10, BCHE, HECTD2, TMEM185A, RAD51, SPCS2, ASPA, TNFSF10, NCAM1, PI15, ZSCAN31, SRD5A3, PTGER2, CDS1, LRRCC1, DPH6, LOC730159, TDRP, RFESD, CCDC18, GPR137B, SANBR, INSIG1, TBC1D26, PBXIP1,
ZFP30, SVIP, CCDC50, ACTC1, PAFAH1B2, MRAP, IFRD1, PNO1, SERPINB2, EIF5, CHORDC1, AK9, SNAP23, MYOZ2, MIS12, SERPIND1, PPIL1, GOSR1, TBXT, ZNF615, TUB, CCDC144NL, ERCC4, TMEM209, USP6NL,
C22orf39, MARF1, NBPF3, SAMD8, CYP27C1, KIAA0586, STMN1, SPTBN1, CCL28, MYOD1, CFAP161, NYAP2, IFIT2, ERI2, ACADL, NRG4, CXCL12, GPI, TFB1M, SNCA, SEMA3C, DSCC1, KIF5C, DDX42, MYCT1,
TRIM2, IQCH, IQCJ, CTDSPL2, SNRNP48, SPRED2, UBE2N, ANXA1, MTMR6, CLDN22, GALC, ITGA10, TP53BP2, RRM2B, PPARGC1A, CYP1B1, ZNF302

Link: http://www.targetscan.org/cgi-bin/targetscan/vert_70/targetscan.cgi?mirg=hsa-miR-222
